ZNF84
Homo sapiens, miEAA, miRTarBase mature

microRNAs (27):
- hsa-miR-1245a
- hsa-miR-1264
- hsa-miR-1278
- hsa-miR-26b-5p
- hsa-miR-378a-5p
- hsa-miR-4325
- hsa-miR-4428
- hsa-miR-4433a-5p
- hsa-miR-4433b-5p
- hsa-miR-4434
- hsa-miR-4436b-5p
- hsa-miR-4474-5p
- hsa-miR-4516
- hsa-miR-4684-3p
- hsa-miR-4803
- hsa-miR-526b-5p
- hsa-miR-5703
- hsa-miR-640
- hsa-miR-6513-3p
- hsa-miR-676-5p
- hsa-miR-6760-3p
- hsa-miR-6790-3p
- hsa-miR-6821-3p
- hsa-miR-744-3p
- hsa-miR-7703
- hsa-miR-8079
- hsa-miR-92a-3p
